Organism: Homo sapiens
Source: Harmonizome dataset GO Biological Process Annotations
Set type: biological process
Association: gene-biological process associations from curated gene annotations
Measurement: association by literature curation

Genes (18):
EDA, PROX1, SIX1, POU2F1, NRP1, AXIN1, SIX4, HDAC1, CDC42, CTNNB1, TBX3, SOX2, NRG3, HDAC2, GNAS, FRS2, TBX2, LRP6

Gene list: ectodermal placode formation
The developmental process in which an ectodermal placode forms. An ectodermal placode is a thickening of the ectoderm that is the primordium of many structures derived from the ectoderm. (Gene Ontology, GO_0060788)
Link: http://amigo.geneontology.org/amigo/term/GO:0060788
